# homologous chromosome segregation

Organism: Candida dubliniensis CD36
Source: Gene Ontology annotations
Aspect: biological process
Evidence codes: IEA electronic annotation

The cell cycle process in which replicated homologous chromosomes are organized and then physically separated and apportioned to two sets during the first division of the meiotic cell cycle. Each replicated chromosome, composed of two sister chromatids, aligns at the cell equator, paired with its homologous partner; this pairing off, referred to as synapsis, permits genetic recombination. One homolog (both sister chromatids) of each morphologic type goes into each of the resulting chromosome sets.

Genes annotated directly: acts upstream of or within, IEA (4):
BUB1 CDC5 HRR25 HTA1

Further genes annotated to more specific terms (5):
IPL1, SPO11, CD36_27700, PPH21, TPD3

Identifier: GO:0045143
Synonyms: meiosis I, chromosome segregation
Parent terms: is a meiotic chromosome segregation; part of meiosis I
Child terms with annotated genes: meiotic metaphase I homologous chromosome alignment (4); meiotic centromeric cohesion protection in anaphase I (4)
